Organism: Homo sapiens
Source: Enrichr library Rare Diseases AutoRIF Gene Lists
Set type: genes associated with a disease
Resource: https://amp.pharm.mssm.edu/geneshot/

Genes (39):
ALG13, BMAL1, BOK, CACNA1A, CCR5, CD4, CDC42, CHD2, CRY1, DNM1, FASN, FLII, FLNA, FMR1, GABBR2, GABRA1, GABRB3, GRIN1, GRIN2B, HNRNPU, IQSEC2, LLGL1, MAGEL2, MCC, MTOR,
NEDD4L, PER1, PRKN, RAI1, REN, RYR1, RYR2, RYR3, SGCE, SMS, TG, TOR1A, TRIO, USP7

Gene set: Fountain syndrome
